Organism: Mus musculus
Source: Rat Genome Database disease ontology annotations
Evidence codes: IAGP association of genotype and phenotype; IMP mutant phenotype; ISO sequence orthology

Genes annotated directly (19):
- Rbp4 (retinol binding protein 4, plasma): ISO from ClinVar PMID:25741868
- Ryr1 (ryanodine receptor 1, skeletal muscle): ISO from ClinVar PMID:18414213
- Myoc (myocilin): ISO from ClinVar PMID:11004290
- Cyp1b1 (cytochrome P450, family 1, subfamily b, polypeptide 1): ISO from CTD; ISO from ClinVar PMID:10655546
- Pitx3 (paired-like homeodomain transcription factor 3): IAGP from MouseDO; ISO from CTD PMID:18989383; ISO PMID:18989383
- Eya1 (EYA transcriptional coactivator and phosphatase 1): ISO from ClinVar
- Pxdn (peroxidasin): ISO from CTD; ISO from ClinVar PMID:25741868
- Tsc1 (TSC complex subunit 1): IAGP from MouseDO
- Foxc1 (forkhead box C1): IMP PMID:10767326; ISO from ClinVar PMID:28492532
- Pax6 (paired box 6): ISO from ClinVar PMID:32499604
- Pitx2 (paired-like homeodomain transcription factor 2): ISO from ClinVar PMID:15591271; ISO from ClinVar PMID:20881294
- Foxe3 (forkhead box E3): ISO PMID:11159941
- Adamts17 (ADAM metallopeptidase with thrombospondin type 1 motif 17): ISO from ClinVar PMID:19836009
- Oca2 (oculocutaneous albinism II): ISO from ClinVar PMID:25741868
- Mug5 (murinoglobulin 5): ISO from CTD; ISO from ClinVar PMID:32499604
- Col4a1 (collagen, type IV, alpha 1): ISO from ClinVar PMID:17078022
- Itpr1 (inositol 1,4,5-trisphosphate receptor 1): ISO from ClinVar PMID:25741868
- Ptch1 (patched 1): ISO from ClinVar PMID:25637381
- Gja8 (gap junction protein, alpha 8): ISO from ClinVar PMID:25741868

Further genes annotated to more specific terms (14):
Arhgap35, B3glct, Bcor, Bmp4, Caprin2, Dab1, Ephb2, Fat1, Fat4, Ift140, Pitrm1, Prpf8, Rarg, Vsx1

Disease: anterior segment dysgenesis
An eye disease that is characterized by iris hypoplasia, an enlarged or reduced corneal diameter, corneal vascularization and opacity, posterior embryotoxon, corectopia, polycoria, an abnormal iridocorneal angle, ectopia lentis, and anterior synechiae between the iris and posterior corneal surface and is located in the anterior segment of the eye.
Identifier: DOID:0060648
Synonyms: anterior segment anomalies; anterior segment developmental anomaly; anterior segment mesenchymal dysgenesis; anterior segment ocular dysgenesis; ASMD; ASOD
Parent terms: is a monogenic disease; is a sclerocornea; is a syndrome; is a iris disease; is a Eye Abnormalities
Child terms with annotated genes: anterior segment dysgenesis 1 (2); anterior segment dysgenesis 2 (2); anterior segment dysgenesis 3 (2); anterior segment dysgenesis 4 (1); anterior segment dysgenesis 5 (16); anterior segment dysgenesis 6 (1); anterior segment dysgenesis 7 (2); anterior segment dysgenesis 8 (2); Craniofacial Anomalies and Anterior Segment Dysgenesis Syndrome (1)
